# NOSTRIN+ SRGN+ Layer 2-5 Endothelial Cell CL0000115

Organism: Homo sapiens
Source: Enrichr library Azimuth Cell Types 2021
Set type: marker genes of a cell type
Resource: https://azimuth.hubmapconsortium.org/

Genes (10):
- HLA-E (major histocompatibility complex, class I, E)
- SRGN (serglycin)
- FLI1 (Fli-1 proto-oncogene, ETS transcription factor)
- ABCG2 (ATP binding cassette subfamily G member 2 (JR blood group))
- IFI27 (interferon alpha inducible protein 27)
- EMCN (endomucin)
- CLDN5 (claudin 5)
- LEF1 (lymphoid enhancer binding factor 1)
- EBF1 (EBF transcription factor 1)
- NOSTRIN (nitric oxide synthase trafficking)
